Gene set: arnt2
Organism: Homo sapiens
Source: Harmonizome dataset GeneRIF Biological Term Annotations
Set type: biological term
Association: gene-biological term associations from literature-supported statements describing functions of genes
Measurement: association by literature curation
aryl-hydrocarbon receptor nuclear translocator 2. This gene encodes a member of the basic-helix-loop-helix-Per-Arnt-Sim (bHLH-PAS) superfamily of transcription factors. The encoded protein acts as a partner for several sensor proteins of the bHLH-PAS family, forming heterodimers with the sensor proteins that bind regulatory DNA sequences in genes responsive to developmental and environmental stimuli. Under hypoxic conditions, the encoded protein complexes with hypoxia-inducible factor 1alpha in the nucleus and this complex binds to hypoxia-responsive elements in enhancers and promoters of oxygen-responsive genes. A highly similar protein in mouse forms functional complexes with both aryl hydrocarbon receptors and Single-minded proteins, suggesting additional roles for the encoded protein in the metabolism of xenobiotic compounds and the regulation of neurogenesis, respectively. [provided by RefSeq, Dec 2013] (NCBI Entrez Gene Database, 9915)

Genes (6):
- ARNT2 (aryl hydrocarbon receptor nuclear translocator 2)
- CD38 (CD38 molecule)
- GSTA1 (glutathione S-transferase alpha 1)
- OXT (oxytocin/neurophysin I prepropeptide)
- SIM1 (SIM bHLH transcription factor 1)
- SIM2 (SIM bHLH transcription factor 2)
